Organism: Homo sapiens
Source: Rat Genome Database disease ontology annotations
Evidence codes: EXP inferred from experiment; IAGP association of genotype and phenotype; IGI genetic interaction; ISS sequence or structural similarity; TAS traceable author statement

Genes annotated directly (33):
- ALMS1 (ALMS1 centrosome and basal body associated protein): IAGP from ClinVar; IAGP from ClinVar PMID:11941369
- ARL6 (ARF like GTPase 6): IAGP from ClinVar; IAGP from ClinVar PMID:15258860; IAGP from ClinVar PMID:15314642; 7 more
- ARL6IP6 (ARF like GTPase 6 interacting protein 6): IAGP from ClinVar PMID:25741868
- BBS1: IAGP from ClinVar PMID:12118255; IAGP from ClinVar PMID:12524598; IAGP PMID:12524598; 15 more
- BBS10: IAGP from ClinVar; IAGP from ClinVar PMID:16582908; IAGP from ClinVar PMID:16823392; 14 more
- BBS12: IAGP from ClinVar; IAGP from ClinVar PMID:17160889; IAGP from ClinVar PMID:19797195; 8 more
- BBS2: IAGP from ClinVar; IAGP from ClinVar PMID:11285252; IAGP PMID:11285252; 10 more
- BBS4: IAGP from ClinVar; IAGP from ClinVar PMID:11381270; IAGP from ClinVar PMID:12677556; 11 more
- BBS5: IAGP from ClinVar; IAGP from ClinVar PMID:15137946; IAGP PMID:15137946; 10 more
- BBS7: IAGP from ClinVar; IAGP from ClinVar PMID:12567324; IAGP PMID:12567324; 10 more
- BBS9: IAGP from ClinVar; IAGP from ClinVar PMID:16199547; IAGP from ClinVar PMID:16380913; 9 more
- CCDC28B (coiled-coil domain containing 28B): IAGP PMID:16327777
- CEP290 (centrosomal protein 290): EXP from CTD PMID:18327255
- COMT (catechol-O-methyltransferase): IAGP from ClinVar PMID:25741868
- GLI1 (GLI family zinc finger 1): IAGP from ClinVar PMID:29127258
- GLI2 (GLI family zinc finger 2): IAGP from ClinVar PMID:25741868
- IFT172 (intraflagellar transport 172): IAGP from ClinVar PMID:24033266; IAGP from ClinVar PMID:25741868; IAGP from ClinVar PMID:28492532
- IFT57 (intraflagellar transport 57): IAGP from ClinVar PMID:25741868
- IFT74 (intraflagellar transport 74): IAGP from ClinVar PMID:25741868
- MKKS (MKKS centrosomal shuttling protein): IAGP from ClinVar; IAGP from ClinVar PMID:10802661; IAGP from ClinVar PMID:10973238; 17 more
- MKS1 (MKS transition zone complex subunit 1): EXP from CTD PMID:18327255; IAGP PMID:18327255; IAGP from ClinVar PMID:25741868
- NPHP1 (nephrocystin 1): IGI PMID:24746959
- NPHP4 (nephrocystin 4): IAGP from ClinVar PMID:25741868
- PHLDB1 (pleckstrin homology like domain family B member 1): IAGP from ClinVar PMID:25741868
- RPGRIP1 (RPGR interacting protein 1): IAGP from ClinVar PMID:25741868
- SCLT1 (sodium channel and clathrin linker 1): IAGP from ClinVar PMID:25741868
- SDCCAG8 (SHH signaling and ciliogenesis regulator SDCCAG8): IAGP from ClinVar; IAGP from ClinVar PMID:16199547; IAGP from ClinVar PMID:20835237
- TBC1D32 (TBC1 domain family member 32): ISS from MouseDO
- TMEM67 (transmembrane protein 67): EXP from CTD PMID:18327255; IAGP from ClinVar PMID:16415887; IAGP PMID:18327255
- TRIM32 (tripartite motif containing 32): susceptibility, IAGP PMID:16606853
- TTC8 (tetratricopeptide repeat domain 8): IAGP from ClinVar; IAGP from ClinVar PMID:14520415; IAGP from ClinVar PMID:16199547; 4 more | susceptibility, IAGP PMID:14520415
- WDPCP (WD repeat containing planar cell polarity effector): IAGP from ClinVar PMID:16199547; IAGP from ClinVar PMID:17576681; IAGP from ClinVar PMID:20671153; 3 more
- WDR19 (WD repeat domain 19): IAGP from ClinVar; IAGP from ClinVar PMID:25741868

Genes annotated directly: IAGP from ClinVar (4):
LZTFL1, TSPOAP1, RPGRIP1L, TRAPPC3

Further genes annotated to more specific terms (7):
- BBIP1 (BBSome interacting protein 1)
- CFAP418 (cilia and flagella associated protein 418)
- F8 (coagulation factor VIII)
- IFT27 (intraflagellar transport 27)
- NF1 (neurofibromin 1)
- STX3 (syntaxin 3)
- STXBP1 (syntaxin binding protein 1)

Disease: Bardet-Biedl syndrome
A syndrome that results from mutations in multiple BBS genes affecting cellular cilia structure or function (ciliopathy) resulting in variable presentation and characterized principally by obesity, retinitis pigmentosa, vision loss, polydactyly, mental retardation, hypogonadism, and renal failure in some cases.
Identifier: DOID:1935
Parent terms: is a autosomal recessive disease; is a ciliopathy; is a hypothalamic disease; is a syndrome
Child terms with annotated genes: Bardet-Biedl syndrome 20 (1); Bardet-Biedl syndrome 21 (1); Bardet-Biedl syndrome 22 (1); Bardet-Biedl syndrome 1 (11); Bardet-Biedl syndrome 2 (3); Bardet-Biedl syndrome 3 (1); Bardet-Biedl syndrome 4 (1); Bardet-Biedl syndrome 5 (1); Bardet-Biedl syndrome 6 (2); Bardet-Biedl syndrome 7 (1); Bardet-Biedl syndrome 8 (1); Bardet-Biedl syndrome 9 (2); Bardet-Biedl syndrome 10 (1); Bardet-Biedl syndrome 11 (1); Bardet-Biedl syndrome 12 (1); Bardet-Biedl syndrome 13 (1); Bardet-Biedl syndrome 14 (2); Bardet-Biedl syndrome 15 (1); Bardet-Biedl syndrome 16 (1); Bardet-Biedl syndrome 17 (3); Bardet-Biedl syndrome 18 (1); Bardet-Biedl syndrome 19 (1)
